# PCGF6 (polycomb group ring finger 6)

Organism: Homo sapiens
Source: ChIP-Atlas target genes
Method: ChIP-seq peaks within 1 kb of the transcription start site, averaged over public experiments; at most 1,000 genes are listed

Genes ranked by mean peak score (198):
RPS29, PXMP2, POLE, BMF, MTRNR2L8, MTRNR2L2, RGPD2, RGPD1, CELF3, JARID2, ARID3A, CCDC106, E2F4, UBE2I, AMN1, TASOR, RNF121, LOC100133315, NT5C2, DHX40, EZR, SPOP, TMED1, KLHL35, ZFR2,
SMARCD3, CDIP1, HDAC2, PER3, TMEM185B, B4GALT5, HLTF, NEFH, ODC1, TIGD5, EEF1D, E2F6, TMEM63C, ELOVL3, ZCWPW1, MEPCE, PTPRS, GLS2, GPR180, VPS29, RAD9B, EEF1A1, RNF130, PTP4A2, ATL3,
XKR9, LACTB2, RBAK-RBAKDN, RBAK, KRT36, SHISAL2A, COA3, CNTD1, SYNGR2, FZD1, WDR36, MEX3D, POM121, KHSRP, ZFYVE27, DDX25, RELA, LOC100289561, AP3S1, ZCCHC7, B3GALT5, TMEM80, DEAF1, TRIM44, PPP3CB,
CPQ, PIAS3, AK2, KDM3A, EGR2, ARFGAP3, PPP1R3D, FAM217B, TMEM125, TPRA1, TAOK2, PUSL1, ACAP3, SNX15, MRPL28, EFHD1, MEX3A, LMNA, STAG3, GPC2, RPA2, MTRNR2L9, USP14, PREX1, C10orf88,
RPL17-C18orf32, RPL17, PODXL2, FOXRED2, AIP, LEMD3, NRL, DCAF11, RHBDD3, EWSR1, RFC1, PHF20, IKZF3, CTXN1, LRRC10B, NOC3L, SLC33A2, GPR26, SEH1L, NEK3, EVL, DIO3, CNTRL, C5, TSKU,
ANTKMT, FOXK1, CIITA, BCL7B, ABLIM3, KLF11, RRP1B, HSF2BP, CC2D1A, BRME1, HBQ1, OGFOD2, ATP2A1, DUSP2, CDC16, CCNJ, KCNC3, CCDC126, CPEB1, CKLF-CMTM1, CKLF, RNF212, HYLS1, EXD1, CHP1,
TCF20, SLC7A5, CDK5RAP3, POM121C, ZNF473, VRK3, RYBP, MAPK8, MGAT5, LCLAT1, GOLGA8A, ABCA3, PRELID3A, PPFIA4, HMCN2, SYCE2, SMC1B, RIBC2, BARHL2, UBE2Q1, SLC6A4, SLFN13, ENO1, RNF32, SDF4,
B3GALT6, RHBDD1, KIF17, ACSS1, COA7, ZIK1, TOMM5, CENPM, RNF227, SLC15A3, PDLIM1, EVI5, ASCL2, FAM76A, HES6, ESYT3, ZNF783, LHX4, NETO2, FZD9, BEST1, IRAK3, PNPO
